Organism: Homo sapiens
Source: Enrichr library PFOCR Pathways 2023
Set type: genes read from a pathway figure of a published paper
Resource: https://pfocr.wikipathways.org/

Genes (17):
CTTNBP2, CNTNAP2, MYO16, BDNF, PRICKLE1, ELMO1, TSC1, MECP2, ADNP, DLGAP2, MTOR, DYRK1A, SYNGAP1, SHANK3, STXBP5, NCAM2, PTEN

Gene set: PMC5112273 F2
Study: PMC5112273
